# chemical compound accumulation: decreased (phosphatidylcholine)

Organism: Candida albicans SC5314
Source: Candida Genome Database phenotype annotations

Genes whose perturbation gives this phenotype (1):
- ICE2: null, homozygous diploid, classical genetics PMID:38276033

Parent terms: is a chemical compound accumulation: decreased
